Organism: Caenorhabditis elegans
Source: WormEnrichr library GO Biological Process GeneRIF Predicted zscore
Set type: genes predicted for the term from their co-expression with genes already linked to it

Genes (200):
syg-1, F10E7.9, unc-58, ncx-4, aat-5, tag-180, F21D12.3, T28D6.4, unc-70, egl-2, inx-1, rgs-6, lin-2, jac-1, unc-25, H10E21.5, shl-1, grk-2, mfsd-6, plx-2, daf-37, tmc-1, unc-16, glr-1, kcc-2,
jph-1, che-3, pitp-1, prhg-1, rig-6, che-12, C03H5.6, twk-17, unc-79, tom-1, gar-1, gbb-1, nep-11, hif-1, tba-5, cdh-1, unc-104, unc-2, qui-1, unc-1, egl-21, K09F5.6, kcnl-1, exc-7, gbb-2,
unc-44, unc-14, lgc-56, cla-1, gpcp-1, unc-10, H11E01.3, unc-9, marc-5, T23F2.2, pdfr-1, unc-18, hda-4, rpm-1, mec-1, ccb-1, B0198.3, tax-6, dmsr-8, exp-2, tpa-1, sul-2, twk-2, sad-1, ckr-2,
rimb-1, dyn-1, dmsr-1, lec-3, cha-1, dgk-3, bug-1, frm-3, F57C7.4, ZC581.9, lin-14, pghm-1, dop-1, ilcr-1, ptp-1, mig-39, cca-1, aex-3, unc-64, camt-1, C34F6.10, tbc-16, tyra-3, nlg-1, gpa-7,
zoo-1, ubc-17, jnk-1, unc-49, cab-1, seb-3, nca-2, K05F1.6, amt-3, mgl-2, unc-80, pde-1, trp-2, lad-2, unc-73, kvs-3, srsy-2, acy-2, nlr-1, klp-4, unc-13, cfi-1, F28E10.1, unc-41, fmil-1,
twk-39, daf-5, dop-2, arcp-1, unc-77, cest-19, dgk-1, mca-3, ida-1, jip-1, trk-1, lim-9, sma-9, glc-3, egl-8, pll-1, nrsn-1, frm-8, kin-1, dgk-5, plc-1, unc-31, F54G2.1, clh-2, rpy-1,
cdka-1, kin-2, eat-4, Y64G10A.7, gfrl-1, ptp-3, Y54G2A.26, cpna-5, rhgf-1, unc-53, unc-7, kcnl-3, tbc-8, max-1, dop-5, scd-2, lge-1, Y73F8A.5, ZK265.7, apt-9, mgl-3, nrx-1, gar-2, nep-21, F32B5.7,
olrn-1, nhr-157, abts-3, DH11.5, sipa-1, mpz-1, clip-1, syd-1, ncx-2, lev-10, C26D10.6, lgc-39, rbf-1, ptl-1, T28D6.5, tmem-132, egl-10, zfh-2, pde-4, unc-36, F20A1.4, madd-4, W05F2.7, unc-103, mec-4

Gene list: negative regulation of cell communication (GO:0010648)
